Organism: Mus musculus
Source: miEAA, miRBase Seed family mature

microRNAs (1):
- mmu-miR-136-5p

microRNA set: CUCCAUU
